Organism: Mus musculus
Source: DIANA-TarBase v9

Targets supported by HITS-CLIP (3):
Asxl1, Rad21, Gigyf1

microRNA: mmu-miR-1970c-3p
